Organism: Canis lupus familiaris
Source: Gene Ontology annotations
Aspect: molecular function
Evidence codes: IEA electronic annotation

Genes annotated directly (1):
- NOS2 (nitric oxide synthase 2): enables, IEA

GO term: tetrahydrobiopterin binding
Binding to a tetrahydrobiopterin, 5,6,7,8-tetrahydrobiopterin or a derivative thereof; tetrahydrobiopterins are enzyme cofactors that carry electrons in redox reactions.
Identifier: GO:0034617
Synonyms: BH4 binding; H4biopterin binding; sapropterin binding
Parent terms: is a binding
